GO term: response to blue light
Species: Rattus norvegicus
Database: Gene Ontology annotations
Description: Any process that results in a change in state or activity of a cell or an organism (in terms of movement, secretion, enzyme production, gene expression, etc.) as a result of a blue light stimulus. Blue light is electromagnetic radiation with a wavelength of between 440 and 500nm.
Identifier: GO:0009637
Synonyms: blue light response; blue-light response; response to blue light stimulus
Parent terms: is a response to light stimulus
Aspect: biological process
Evidence codes: IEA electronic annotation; IEP expression pattern; ISO sequence orthology; ISS sequence or structural similarity

Genes annotated directly (6):
- Cpt1b (carnitine palmitoyltransferase 1B): involved in, ISS; IEA; ISO
- Dct (dopachrome tautomerase): involved in, IEA; ISO
- Kcnj10 (potassium inwardly-rectifying channel, subfamily J, member 10): involved in, IEP PMID:18450590
- Lcn2 (lipocalin 2): involved in, IEP PMID:30574656
- Opn3 (opsin 3): involved in, IEA; ISO
- Tyr (tyrosinase): involved in, IEA; ISO
